# empyema

Organism: Homo sapiens
Source: Harmonizome dataset GeneRIF Biological Term Annotations
Set type: biological term
Association: gene-biological term associations from literature-supported statements describing functions of genes
Measurement: association by literature curation

An accumulation of pus, usually in a body cavity (Experimental Factor Ontology, EFO_0003097)

Genes (7):
AGT, AGTR1, CYP1A1, GCLC, MBL2, NFKBIE, S100B
